Organism: Homo sapiens
Source: Harmonizome dataset DisGeNET Gene-Disease Associations
Set type: disease
Association: gene-disease associations curated from genetic association studies
Measurement: genetic association by data aggregation from genome-wide association and other genetic association studies

Genes (9):
- EGFR (epidermal growth factor receptor)
- IL10 (interleukin 10)
- IL10RA (interleukin 10 receptor subunit alpha)
- IL10RB (interleukin 10 receptor subunit beta)
- IL17RA (interleukin 17 receptor A)
- IL36RN (interleukin 36 receptor antagonist)
- KRT17 (keratin 17)
- MBTPS2 (membrane bound transcription factor peptidase, site 2)
- XIAP (X-linked inhibitor of apoptosis)

Gene list: Folliculitis
Link: https://www.disgenet.org/browser/0/1/0/C0016436
